microRNA set: GGUUGUC
Species: Rattus norvegicus
Database: miEAA, miRBase Seed family mature

microRNAs (3):
rno-miR-496-5p, rno-miR-494-5p, rno-miR-410-5p
